Organism: Mus musculus
Source: Alliance of Genome Resources disease annotations
Evidence codes: IEA electronic annotation

Associated genes (1):
- Fgfr2 (fibroblast growth factor receptor 2): implicated via orthology, IEA based on FGFR2 (Hsa)

Disease: female breast carcinoma
A breast carcinoma that is manifested in the female breast.
Identifier: DOID:7843
Synonyms: carcinoma of female breast; mammary carcinoma of female breast
Parent terms: is a female breast cancer; is a breast carcinoma
